# Memory Loss

Organism: Homo sapiens
Source: DisGeNET, all sources
Class: Sign or Symptom

Score 0.3 or more (43):
APP MAPT PSEN1 STAT3 ACHE CHRM1 GABRA5 LNPEP SYP KL AVP BCL2 CHD1 CHRNA7 COMT DRD2 GRPR HLA-DPB1 HTR1A HTR6 HTR7 IGF2 IL1B INS MDK
MIF NQO2 NPY PRKN PNOC REL SLC6A3 SLC6A4 VEGFA AKAP5 MAGI2 SIGMAR1 HRH3 GIT1 CALY SPHK2 SLC17A7 SLC17A6

Score 0.1 to 0.3 (1):
BDNF

Score below 0.1, mostly text-mined (119):
- APOE (apolipoprotein E)
- TARDBP (TAR DNA binding protein)
- RBBP4 (RB binding protein 4, chromatin remodeling factor)
- ADM (adrenomedullin)
- CREB1 (cAMP responsive element binding protein 1)
- FUS (FUS DNA/RNA binding protein)
- GSK3B (glycogen synthase kinase 3 beta)
- MTHFR (methylenetetrahydrofolate reductase)
- PSEN2 (presenilin 2)
- PVALB (parvalbumin)
- SST (somatostatin)
- SIRT1 (sirtuin 1)
- ACTB (actin beta)
- AGER (advanced glycosylation end-product specific receptor)
- JAG1 (jagged canonical Notch ligand 1)
- ALDH2 (aldehyde dehydrogenase 2 family member)
- BGLAP (bone gamma-carboxyglutamate protein)
- CALB1 (calbindin 1)
- CASP1 (caspase 1)
- CASP2 (caspase 2)
- CDK5 (cyclin dependent kinase 5)
- CETP (cholesteryl ester transfer protein)
- CHD3 (chromodomain helicase DNA binding protein 3)
- CNR1 (cannabinoid receptor 1)
- CRK (CRK proto-oncogene, adaptor protein)
- CRYGD (crystallin gamma D)
- MAPK14 (mitogen-activated protein kinase 14)
- CSF1R (colony stimulating factor 1 receptor)
- CSF2 (colony stimulating factor 2)
- CTNNB1 (catenin beta 1)
- CTSB (cathepsin B)
- CX3CR1 (C-X3-C motif chemokine receptor 1)
- EGFR (epidermal growth factor receptor)
- EPHB2 (EPH receptor B2)
- FANCE (FA complementation group E)
- FGF14 (fibroblast growth factor 14)
- FMR1 (fragile X messenger ribonucleoprotein 1)
- FOLH1 (folate hydrolase 1)
- MTOR (mechanistic target of rapamycin kinase)
- GAD1 (glutamate decarboxylase 1)
- GAD2 (glutamate decarboxylase 2)
- GATA3 (GATA binding protein 3)
- GRIA2 (glutamate ionotropic receptor AMPA type subunit 2)
- GRIN2B (glutamate ionotropic receptor NMDA type subunit 2B)
- GRM2 (glutamate metabotropic receptor 2)
- GRM3 (glutamate metabotropic receptor 3)
- HMGB1 (high mobility group box 1)
- HSD11B1 (hydroxysteroid 11-beta dehydrogenase 1)
- HSF1 (heat shock transcription factor 1)
- HSP90AA1 (heat shock protein 90 alpha family class A member 1)
- IGF1 (insulin like growth factor 1)
- IGF1R (insulin like growth factor 1 receptor)
- IL6 (interleukin 6)
- IL7 (interleukin 7)
- IRS1 (insulin receptor substrate 1)
- ITGAM (integrin subunit alpha M)
- ITGB2 (integrin subunit beta 2)
- KCNMA1 (potassium calcium-activated channel subfamily M alpha 1)
- LAMC2 (laminin subunit gamma 2)
- LEP (leptin)
- NFE2L2 (NFE2 like bZIP transcription factor 2)
- NGF (nerve growth factor)
- NTF3 (neurotrophin 3)
- NTRK2 (neurotrophic receptor tyrosine kinase 2)
- PDE4A (phosphodiesterase 4A)
- PDGFB (platelet derived growth factor subunit B)
- PRKAA1 (protein kinase AMP-activated catalytic subunit alpha 1)
- PRKAA2 (protein kinase AMP-activated catalytic subunit alpha 2)
- PRKAB1 (protein kinase AMP-activated non-catalytic subunit beta 1)
- MAPK1 (mitogen-activated protein kinase 1)
- MAPK8 (mitogen-activated protein kinase 8)
- PRTN3 (proteinase 3)
- PTGER1 (prostaglandin E receptor 1)
- PTPN1 (protein tyrosine phosphatase non-receptor type 1)
- RAC1 (Rac family small GTPase 1)
- SNCA (synuclein alpha)
- SOD1 (superoxide dismutase 1)
- TFF1 (trefoil factor 1)
- TNF (tumor necrosis factor)
- TRPV1 (transient receptor potential cation channel subfamily V member 1)
- SLBP (stem-loop histone mRNA binding protein)
- AIMP2 (aminoacyl tRNA synthetase complex interacting multifunctional protein 2)
- ANP32A (acidic nuclear phosphoprotein 32 family member A)
- SUCLA2 (succinate-CoA ligase ADP-forming subunit beta)
- LGI1 (leucine rich glioma inactivated 1)
- NRXN2 (neurexin 2)
- GRAP2 (GRB2 related adaptor protein 2)
- NTN1 (netrin 1)
- ITM2B (integral membrane protein 2B)
- LILRB2 (leukocyte immunoglobulin like receptor B2)
- AHSA1 (activator of HSP90 ATPase activity 1)
- NEU3 (neuraminidase 3)
- GADD45G (growth arrest and DNA damage inducible gamma)
- BTG3 (BTG anti-proliferation factor 3)
- TUSC2 (tumor suppressor 2, mitochondrial calcium regulator)
- FASTKD2 (FASTK mitochondrial RNA regulator 2)
- NLGN1 (neuroligin 1)
- WWC1 (WW and C2 domain containing 1)
- CRTC1 (CREB regulated transcription coactivator 1)
- TNFRSF13B (TNF receptor superfamily member 13B)
- BACE1 (beta-secretase 1)
- RNF19A (ring finger protein 19A, RBR E3 ubiquitin protein ligase)
- POLDIP2 (DNA polymerase delta interacting protein 2)
- WWOX (WW domain containing oxidoreductase)
- CD244 (CD244 molecule)
- ADAM22 (ADAM metallopeptidase domain 22)
- TREM2 (triggering receptor expressed on myeloid cells 2)
- CPAP (centrosome assembly and centriole elongation protein)
- DPYSL5 (dihydropyrimidinase like 5)
- ACKR3 (atypical chemokine receptor 3)
- ELOVL6 (ELOVL fatty acid elongase 6)
- FSD1 (fibronectin type III and SPRY domain containing 1)
- FSD1L (fibronectin type III and SPRY domain containing 1 like)
- PTPN5 (protein tyrosine phosphatase non-receptor type 5)
- NLRP3 (NLR family pyrin domain containing 3)
- TAS2R64P (taste 2 receptor member 64, pseudogene)
- ECT (centralopathic epilepsy)
- BACE1-AS (BACE1 antisense RNA)
- LINC02605 (long independently transcribed non-coding RNA 2605)

UMLS: C0751295
